PAX5 (paired box 5)
Homo sapiens, TransmiR v3, ChIP-seq

Level 1: binding at a predicted promoter (303):
hsa-let-7a-3, hsa-let-7b, hsa-let-7c, hsa-let-7f-2, hsa-mir-10392, hsa-mir-10393, hsa-mir-10394, hsa-mir-10395, hsa-mir-10396a, hsa-mir-10396b, hsa-mir-10397, hsa-mir-10398, hsa-mir-10399, hsa-mir-10400, hsa-mir-10401, hsa-mir-10523, hsa-mir-10525, hsa-mir-11401, hsa-mir-1179, hsa-mir-1184-1, hsa-mir-1199, hsa-mir-12115, hsa-mir-12119, hsa-mir-12122, hsa-mir-12124,
hsa-mir-12126, hsa-mir-12127, hsa-mir-12129, hsa-mir-12130, hsa-mir-12132, hsa-mir-12136, hsa-mir-1225, hsa-mir-1234, hsa-mir-1255b-1, hsa-mir-125b-2, hsa-mir-126, hsa-mir-1260a, hsa-mir-1271, hsa-mir-128-2, hsa-mir-1285-2, hsa-mir-1286, hsa-mir-1288, hsa-mir-129-2, hsa-mir-1302-10, hsa-mir-1302-2, hsa-mir-1302-3, hsa-mir-1302-5, hsa-mir-1302-7, hsa-mir-130a, hsa-mir-130b,
hsa-mir-132, hsa-mir-139, hsa-mir-141, hsa-mir-146b, hsa-mir-1470, hsa-mir-1538, hsa-mir-15a, hsa-mir-16-1, hsa-mir-17, hsa-mir-181c, hsa-mir-181d, hsa-mir-182, hsa-mir-1843, hsa-mir-18a, hsa-mir-190a, hsa-mir-1910, hsa-mir-1915, hsa-mir-195, hsa-mir-197, hsa-mir-19a, hsa-mir-19b-1, hsa-mir-200c, hsa-mir-20a, hsa-mir-21, hsa-mir-2114,
hsa-mir-212, hsa-mir-219a-1, hsa-mir-22, hsa-mir-2355, hsa-mir-23a, hsa-mir-24-2, hsa-mir-27a, hsa-mir-301b, hsa-mir-3074, hsa-mir-3124, hsa-mir-3134, hsa-mir-3143, hsa-mir-3145, hsa-mir-3150b, hsa-mir-3155a, hsa-mir-3159, hsa-mir-3166, hsa-mir-3174, hsa-mir-3179-2, hsa-mir-3179-3, hsa-mir-3180-1, hsa-mir-3180-2, hsa-mir-3180-3, hsa-mir-3180-4, hsa-mir-3180-5,
hsa-mir-3183, hsa-mir-3184, hsa-mir-3186, hsa-mir-3188, hsa-mir-3190, hsa-mir-3191, hsa-mir-3199-1, hsa-mir-3202-2, hsa-mir-320e, hsa-mir-3613, hsa-mir-3619, hsa-mir-3648-1, hsa-mir-3648-2, hsa-mir-3649, hsa-mir-3660, hsa-mir-3661, hsa-mir-3665, hsa-mir-3675, hsa-mir-3679, hsa-mir-3681, hsa-mir-3686, hsa-mir-3714, hsa-mir-378a, hsa-mir-378i, hsa-mir-3908,
hsa-mir-3913-1, hsa-mir-3913-2, hsa-mir-3918, hsa-mir-3921, hsa-mir-3925, hsa-mir-3927, hsa-mir-3928, hsa-mir-3934, hsa-mir-4256, hsa-mir-4278, hsa-mir-4294, hsa-mir-4304, hsa-mir-4309, hsa-mir-4310, hsa-mir-4316, hsa-mir-4420, hsa-mir-4421, hsa-mir-4425, hsa-mir-4432, hsa-mir-4437, hsa-mir-4439, hsa-mir-4442, hsa-mir-4462, hsa-mir-4464, hsa-mir-4477a,
hsa-mir-4477b, hsa-mir-4487, hsa-mir-4489, hsa-mir-4492, hsa-mir-4496, hsa-mir-449a, hsa-mir-449b, hsa-mir-449c, hsa-mir-4505, hsa-mir-4507, hsa-mir-4508, hsa-mir-4513, hsa-mir-4514, hsa-mir-4516, hsa-mir-4522, hsa-mir-4526, hsa-mir-4530, hsa-mir-4537, hsa-mir-4538, hsa-mir-4539, hsa-mir-4632, hsa-mir-4638, hsa-mir-4640, hsa-mir-4645, hsa-mir-4659b,
hsa-mir-4660, hsa-mir-4667, hsa-mir-4669, hsa-mir-4672, hsa-mir-4674, hsa-mir-4687, hsa-mir-4697, hsa-mir-4700, hsa-mir-4710, hsa-mir-4712, hsa-mir-4726, hsa-mir-4728, hsa-mir-4731, hsa-mir-4734, hsa-mir-4736, hsa-mir-4746, hsa-mir-4751, hsa-mir-4752, hsa-mir-4754, hsa-mir-4756, hsa-mir-4761, hsa-mir-4763, hsa-mir-4767, hsa-mir-4793, hsa-mir-4794,
hsa-mir-4795, hsa-mir-4796, hsa-mir-4803, hsa-mir-492, hsa-mir-497, hsa-mir-5087, hsa-mir-5093, hsa-mir-5188, hsa-mir-5190, hsa-mir-5191, hsa-mir-5193, hsa-mir-5195, hsa-mir-548f-3, hsa-mir-548h-2, hsa-mir-548o, hsa-mir-548t, hsa-mir-551a, hsa-mir-5571, hsa-mir-5584, hsa-mir-563, hsa-mir-564, hsa-mir-568, hsa-mir-5680, hsa-mir-5684, hsa-mir-5692c-2,
hsa-mir-5693, hsa-mir-5703, hsa-mir-573, hsa-mir-5787, hsa-mir-582, hsa-mir-591, hsa-mir-604, hsa-mir-6071, hsa-mir-6073, hsa-mir-6085, hsa-mir-6089-1, hsa-mir-6090, hsa-mir-6129, hsa-mir-626, hsa-mir-629, hsa-mir-639, hsa-mir-645, hsa-mir-6500, hsa-mir-6505, hsa-mir-6511a-2, hsa-mir-6513, hsa-mir-6529, hsa-mir-661, hsa-mir-663b, hsa-mir-670,
hsa-mir-6717, hsa-mir-6719, hsa-mir-6722, hsa-mir-6724-1, hsa-mir-6724-2, hsa-mir-6724-3, hsa-mir-6724-4, hsa-mir-6731, hsa-mir-6736, hsa-mir-6737, hsa-mir-6754, hsa-mir-6756, hsa-mir-6757, hsa-mir-6762, hsa-mir-6770-2, hsa-mir-6782, hsa-mir-6785, hsa-mir-6787, hsa-mir-6790, hsa-mir-6796, hsa-mir-6798, hsa-mir-6810, hsa-mir-6823, hsa-mir-6829, hsa-mir-6830,
hsa-mir-6842, hsa-mir-6859-2, hsa-mir-6872, hsa-mir-6880, hsa-mir-6883, hsa-mir-6885, hsa-mir-6886, hsa-mir-7-2, hsa-mir-7-3, hsa-mir-7112, hsa-mir-7160, hsa-mir-760, hsa-mir-7845, hsa-mir-7846, hsa-mir-7850, hsa-mir-7852, hsa-mir-8057, hsa-mir-8076, hsa-mir-8089, hsa-mir-9-2, hsa-mir-92a-1, hsa-mir-938, hsa-mir-943, hsa-mir-95, hsa-mir-98,
hsa-mir-9851, hsa-mir-9903, hsa-mir-99a

Level 2: binding at a promoter supported by high-throughput data (568):
hsa-mir-3181, hsa-mir-762, hsa-mir-1539, hsa-mir-1248, hsa-mir-3975, hsa-mir-6819, hsa-mir-3688-2, hsa-mir-6759, hsa-mir-505, hsa-mir-4799, hsa-mir-590, hsa-mir-3654, hsa-mir-3684, hsa-mir-185, hsa-let-7i, hsa-mir-6869, hsa-mir-503, hsa-mir-4422, hsa-mir-6832, hsa-mir-1909, hsa-mir-576, hsa-mir-6070, hsa-mir-27b, hsa-mir-4714, hsa-mir-4637,
hsa-mir-765, hsa-mir-4511, hsa-mir-6776, hsa-mir-1290, hsa-mir-3973, hsa-mir-499a, hsa-mir-4709, hsa-mir-193b, hsa-mir-4797, hsa-mir-6748, hsa-mir-553, hsa-mir-7108, hsa-mir-4668, hsa-mir-4469, hsa-mir-6081, hsa-mir-583, hsa-mir-3960, hsa-mir-326, hsa-mir-664b, hsa-mir-1303, hsa-mir-555, hsa-mir-6741, hsa-mir-6726, hsa-mir-5581, hsa-mir-6734,
hsa-mir-593, hsa-mir-3199-2, hsa-mir-7706, hsa-mir-4648, hsa-mir-6764, hsa-mir-601, hsa-mir-3657, hsa-mir-4512, hsa-mir-1243, hsa-mir-3135a, hsa-mir-616, hsa-mir-632, hsa-mir-450b, hsa-mir-191, hsa-mir-4444-1, hsa-mir-4753, hsa-mir-5687, hsa-mir-6853, hsa-mir-7844, hsa-mir-1180, hsa-mir-597, hsa-mir-2110, hsa-mir-6851, hsa-mir-548e, hsa-let-7d,
hsa-mir-3912, hsa-mir-625, hsa-mir-6728, hsa-mir-621, hsa-mir-6508, hsa-mir-365b, hsa-mir-6125, hsa-mir-1231, hsa-mir-1244-1, hsa-mir-5579, hsa-mir-1256, hsa-mir-425, hsa-mir-6793, hsa-mir-4784, hsa-mir-4639, hsa-mir-151a, hsa-mir-6133, hsa-mir-3162, hsa-mir-4518, hsa-mir-6506, hsa-mir-6837, hsa-mir-643, hsa-mir-941-1, hsa-mir-6079, hsa-mir-6742,
hsa-mir-4263, hsa-mir-6165, hsa-mir-4706, hsa-mir-3652, hsa-mir-3173, hsa-mir-4774, hsa-mir-6515, hsa-mir-3926-1, hsa-mir-6824, hsa-mir-3620, hsa-mir-3942, hsa-mir-378d-2, hsa-mir-4707, hsa-mir-4655, hsa-mir-544b, hsa-mir-24-1, hsa-mir-6783, hsa-mir-548ac, hsa-mir-6859-3, hsa-mir-921, hsa-mir-6868, hsa-mir-3605, hsa-mir-3658, hsa-mir-648, hsa-mir-1296,
hsa-mir-3165, hsa-mir-6878, hsa-mir-6770-3, hsa-mir-6816, hsa-mir-4775, hsa-mir-941-4, hsa-mir-4720, hsa-mir-4673, hsa-mir-6781, hsa-mir-636, hsa-mir-7976, hsa-mir-548l, hsa-mir-6791, hsa-mir-548c, hsa-mir-1284, hsa-mir-1281, hsa-mir-6856, hsa-mir-8082, hsa-mir-612, hsa-mir-4665, hsa-mir-8072, hsa-mir-1537, hsa-mir-3160-1, hsa-mir-5706, hsa-mir-607,
hsa-mir-6817, hsa-mir-600, hsa-mir-320a, hsa-mir-7150, hsa-mir-635, hsa-mir-3941, hsa-mir-1825, hsa-mir-1294, hsa-mir-6862-1, hsa-mir-4744, hsa-mir-579, hsa-mir-7856, hsa-mir-29c, hsa-mir-26a-2, hsa-mir-4804, hsa-mir-4323, hsa-mir-4755, hsa-mir-1276, hsa-mir-3121, hsa-mir-106b, hsa-mir-4644, hsa-mir-4504, hsa-mir-581, hsa-mir-30c-1, hsa-mir-1226,
hsa-mir-4517, hsa-mir-6735, hsa-mir-1178, hsa-mir-548n, hsa-mir-4523, hsa-mir-320b-2, hsa-mir-647, hsa-mir-4315-1, hsa-mir-942, hsa-mir-5090, hsa-mir-16-2, hsa-mir-3656, hsa-mir-4651, hsa-mir-3917, hsa-mir-3198-2, hsa-mir-491, hsa-mir-628, hsa-mir-6866, hsa-mir-6802, hsa-mir-548am, hsa-mir-877, hsa-mir-603, hsa-mir-8077, hsa-mir-3161, hsa-mir-548s,
hsa-mir-4641, hsa-let-7f-1, hsa-mir-103a-1, hsa-mir-7106, hsa-mir-450a-2, hsa-mir-3133, hsa-mir-6848, hsa-mir-30b, hsa-mir-6874, hsa-mir-28, hsa-mir-630, hsa-mir-4480, hsa-mir-4779, hsa-mir-1183, hsa-mir-671, hsa-mir-1203, hsa-mir-4681, hsa-mir-1285-1, hsa-mir-6786, hsa-mir-4296, hsa-mir-1293, hsa-mir-6512, hsa-mir-6879, hsa-mir-2909, hsa-mir-6806,
hsa-mir-4742, hsa-mir-1291, hsa-mir-4317, hsa-mir-542, hsa-mir-6801, hsa-mir-6752, hsa-mir-1307, hsa-let-7a-1, hsa-mir-548aa-2, hsa-mir-1343, hsa-mir-6844, hsa-mir-3064, hsa-mir-5695, hsa-mir-26b, hsa-mir-548ar, hsa-mir-1270, hsa-mir-6894, hsa-mir-1200, hsa-mir-548al, hsa-mir-1266, hsa-mir-4999, hsa-mir-5000, hsa-mir-664a, hsa-mir-4725, hsa-mir-3939,
hsa-mir-3153, hsa-mir-766, hsa-mir-941-2, hsa-mir-3943, hsa-mir-744, hsa-mir-4315-2, hsa-mir-8075, hsa-mir-1255b-2, hsa-mir-4295, hsa-mir-6804, hsa-mir-659, hsa-mir-378e, hsa-mir-6825, hsa-mir-1273c, hsa-mir-6862-2, hsa-mir-6861, hsa-mir-4680, hsa-mir-6836, hsa-mir-4306, hsa-mir-3651, hsa-mir-3192, hsa-mir-6509, hsa-mir-4738, hsa-mir-6877, hsa-mir-4434,
hsa-mir-4695, hsa-mir-3692, hsa-mir-6895, hsa-mir-6840, hsa-mir-1273d, hsa-mir-638, hsa-mir-548o-2, hsa-mir-3671, hsa-mir-3140, hsa-mir-6075, hsa-mir-3136, hsa-mir-3610, hsa-mir-3616, hsa-mir-4749, hsa-mir-5006, hsa-mir-1306, hsa-mir-922, hsa-mir-3611, hsa-mir-6821, hsa-mir-7703, hsa-mir-7111, hsa-mir-6881, hsa-mir-3176, hsa-mir-6807, hsa-mir-6865,
hsa-mir-2277, hsa-mir-4453, hsa-mir-6511b-1, hsa-mir-8064, hsa-mir-6745, hsa-mir-6855, hsa-mir-3655, hsa-mir-1278, hsa-mir-6769a, hsa-mir-548u, hsa-mir-2467, hsa-mir-6771, hsa-mir-101-1, hsa-mir-4745, hsa-mir-3150a, hsa-mir-6751, hsa-mir-193a, hsa-mir-2861, hsa-mir-4782, hsa-mir-6808, hsa-mir-3146, hsa-mir-5582, hsa-mir-3618, hsa-mir-4479, hsa-mir-4506,
hsa-mir-940, hsa-mir-6827, hsa-mir-641, hsa-mir-3609, hsa-mir-1292, hsa-mir-548v, hsa-mir-589, hsa-mir-6733, hsa-mir-3691, hsa-mir-424, hsa-mir-6847, hsa-mir-4685, hsa-mir-6729, hsa-mir-30d, hsa-mir-1302-11, hsa-mir-4440, hsa-mir-128-1, hsa-mir-4653, hsa-mir-3130-2, hsa-mir-562, hsa-mir-4657, hsa-mir-5001, hsa-mir-378j, hsa-mir-548a-3, hsa-mir-6892,
hsa-mir-5587, hsa-mir-4467, hsa-mir-5047, hsa-mir-937, hsa-mir-4727, hsa-mir-4659a, hsa-mir-5089, hsa-mir-5688, hsa-mir-33a, hsa-mir-6766, hsa-mir-5585, hsa-mir-885, hsa-mir-7-1, hsa-mir-4676, hsa-mir-6743, hsa-mir-4777, hsa-mir-29b-2, hsa-mir-454, hsa-mir-1287, hsa-mir-6859-1, hsa-mir-4459, hsa-mir-3680-2, hsa-mir-4642, hsa-mir-3128, hsa-mir-7107,
hsa-mir-8055, hsa-mir-6838, hsa-mir-634, hsa-mir-107, hsa-mir-339, hsa-mir-569, hsa-mir-6755, hsa-mir-4485, hsa-mir-5094, hsa-mir-7847, hsa-mir-301a, hsa-mir-155, hsa-mir-6511a-1, hsa-mir-4730, hsa-mir-3909, hsa-mir-3179-4, hsa-mir-4646, hsa-mir-3132, hsa-mir-3139, hsa-mir-1255a, hsa-mir-140, hsa-mir-6893, hsa-mir-3142, hsa-mir-378g, hsa-mir-3127,
hsa-mir-1289-1, hsa-mir-4647, hsa-mir-3198-1, hsa-mir-4458, hsa-mir-3680-1, hsa-mir-4688, hsa-mir-4663, hsa-mir-761, hsa-mir-627, hsa-mir-5194, hsa-mir-6799, hsa-mir-6818, hsa-mir-1254-1, hsa-mir-550a-1, hsa-mir-210, hsa-mir-6864, hsa-mir-6871, hsa-mir-1913, hsa-mir-1976, hsa-mir-5091, hsa-mir-6797, hsa-mir-3177, hsa-mir-7705, hsa-mir-4747, hsa-mir-6812,
hsa-mir-6770-1, hsa-mir-6850, hsa-mir-103a-2, hsa-mir-6858, hsa-mir-4765, hsa-mir-7109, hsa-mir-7161, hsa-mir-620, hsa-mir-181a-2, hsa-mir-5088, hsa-mir-4786, hsa-mir-4449, hsa-mir-6875, hsa-mir-5697, hsa-mir-550a-2, hsa-mir-6739, hsa-mir-640, hsa-mir-4292, hsa-mir-3154, hsa-mir-4658, hsa-mir-6504, hsa-mir-6516, hsa-mir-5096, hsa-mir-3170, hsa-mir-484,
hsa-mir-586, hsa-mir-6775, hsa-mir-32, hsa-mir-6758, hsa-mir-548d-1, hsa-mir-340, hsa-mir-3202-1, hsa-mir-624, hsa-mir-4448, hsa-mir-6780b, hsa-mir-558, hsa-mir-93, hsa-mir-6511b-2, hsa-mir-941-5, hsa-mir-3615, hsa-mir-4457, hsa-mir-3157, hsa-mir-658, hsa-mir-644a, hsa-mir-623, hsa-mir-23b, hsa-mir-3137, hsa-mir-7843, hsa-mir-3944, hsa-mir-4729,
hsa-mir-3916, hsa-mir-4441, hsa-mir-324, hsa-mir-2278, hsa-mir-3653, hsa-mir-1227, hsa-mir-6803, hsa-mir-4771-2, hsa-mir-7851, hsa-mir-218-1, hsa-mir-3163, hsa-mir-4748, hsa-mir-3662, hsa-mir-450a-1, hsa-mir-4677, hsa-mir-6889, hsa-mir-6132, hsa-mir-5690, hsa-mir-1304, hsa-mir-6882, hsa-mir-4258, hsa-mir-3122, hsa-mir-3138, hsa-mir-3614, hsa-mir-181b-2,
hsa-mir-4424, hsa-mir-2276, hsa-mir-146a, hsa-mir-365a, hsa-mir-4762, hsa-mir-6747, hsa-mir-3116-1, hsa-mir-4498, hsa-mir-580, hsa-mir-6740, hsa-mir-6767, hsa-mir-611, hsa-mir-1322, hsa-mir-423, hsa-mir-1302-4, hsa-mir-199b, hsa-mir-3677, hsa-mir-548aw, hsa-mir-3922, hsa-mir-30e, hsa-mir-3179-1, hsa-mir-186, hsa-mir-5192, hsa-mir-3156-2, hsa-mir-4499,
hsa-mir-613, hsa-mir-8086, hsa-mir-4721, hsa-mir-3158-1, hsa-mir-4741, hsa-mir-6501, hsa-mir-8066, hsa-mir-342, hsa-mir-6852, hsa-mir-6888, hsa-mir-6835, hsa-mir-4326, hsa-mir-3115, hsa-mir-6854, hsa-mir-939, hsa-mir-1914, hsa-mir-101-2, hsa-mir-6839, hsa-mir-6779, hsa-mir-3910-2, hsa-mir-5009, hsa-mir-3607, hsa-mir-6514, hsa-mir-4470, hsa-mir-6849,
hsa-mir-3125, hsa-let-7g, hsa-mir-4723, hsa-mir-933, hsa-mir-4633, hsa-mir-708, hsa-mir-7974, hsa-mir-941-3, hsa-mir-6789, hsa-mir-25, hsa-mir-7854, hsa-mir-15b, hsa-mir-1908, hsa-mir-4781, hsa-mir-150, hsa-mir-4482, hsa-mir-1236, hsa-mir-4515
